Organism: Mus musculus
Source: miEAA, miRTarBase mature

microRNAs (4):
mmu-miR-342-3p mmu-miR-15a-5p mmu-miR-377-3p mmu-miR-582-5p

microRNA set: Spryd3
